GO term: tRNA (guanine(26)-N2)-dimethyltransferase activity
Species: Dictyostelium discoideum
Database: Gene Ontology annotations
Description: Catalysis of the reaction:guanosine(26) in tRNA + 2 S-adenosyl-L-methionine = 2 H+ + N(2)-dimethylguanosine(26) in tRNA + 2 S-adenosyl-L-homocysteine.
Identifier: GO:0160104
Synonyms: tRNA (guanine(26)-N(2))-dimethyltransferase activity; tRNA (guanosine(26)-N(2))-dimethyltransferase activity; tRNA (m(2)2G26)dimethyltransferase
Parent terms: is a N-methyltransferase activity; is a tRNA (guanine) methyltransferase activity
Aspect: molecular function
Evidence codes: IBA biological aspect of ancestor; IEA electronic annotation

Genes annotated directly (1):
- DDB_G0284575 (hypothetical protein): enables, IEA; IBA
